# Nr1h3

Organism: Mus musculus (genes given as human orthologs)
Source: Harmonizome dataset JASPAR Predicted Mouse Transcription Factor Targets 2025
Set type: transcription factor
Association: target gene-transcription factor associations predicted using known transcription factor binding site motifs
Measurement: association by computational motif search

nuclear receptor subfamily 1, group H, member 3. The protein encoded by this gene belongs to the NR1 subfamily of the nuclear receptor superfamily. The NR1 family members are key regulators of macrophage function, controlling transcriptional programs involved in lipid homeostasis and inflammation. This protein is highly expressed in visceral organs, including liver, kidney and intestine. It forms a heterodimer with retinoid X receptor (RXR), and regulates expression of target genes containing retinoid response elements. Studies in mice lacking this gene suggest that it may play an important role in the regulation of cholesterol homeostasis. Alternatively spliced transcript variants encoding different isoforms have been found for this gene. [provided by RefSeq, Oct 2011] (NCBI Entrez Gene Database, 10062)

Genes (2500):
SYCP3, PRAMEF7, DEFA6, SPIN2B, ZNF34, VN1R5, EIF1AY, IFNA7, ALYREF, LILRB5, MSANTD5, KLK1, GBP6, H2AL3, KRTAP4-5, FBXW12, CLDN34, PRL, SERPINB9, LOC107987479, SPOP, RDH16, OR8K3, ZNF429, GZMB,
LY6S, TRIM5, MAGEA10, OAS1, CYP3A5, RNF26, MRGPRX1, FAM9B, SSX4B, SEC14L3, TCL1B, SERPINA3, ZNF845, CSTA, KRTAP10-11, OR5P2, OR4C15, OR2AG2, OR10AD1, CDC5L, CES2, RNASE3, OBP2B, KRT6C, GDNF,
CWC22, PPP1R2B, FPR2, SLC22A9, BGLAP, SERPINB6, SULT2A1, ZNF233, POTEA, PRSS2, ZNF724, OR5B3, MAGEB6, OR4A16, OR4X2, CYP4F8, AADACL4, APOL3, H2AB2, PCDHB5, OR10AG1, NLRP1, SPCS3, KRTAP4-1, OR4B1,
IFT70B, SLC60A2, OR2Y1, OR2H1, DNMT3B, AOC1, OR2T5, ACOT1, KLK15, TSPAN32, TXN2, IRGM, KLRC1, OR5AN1, CYP4B1, H2BC13, C4A, H4C15, AKR1B10, PDE4C, DPEP2, SPATA31F1, SERPINA1, OR8G5, KRTAP5-2,
NAT8, CLEC2D, SLFN12L, TRIM72, SLC38A1, GSDMA, PAQR6, RXFP4, OR7E24, UGT1A3, SPNS1, SLC25A34, CEACAM21, HBA2, SLCO1A2, CD300LF, CSRP1, ACAD10, KLF18, AKAP17A, IDUA, MRPS35, SGPP2, NLRP4, TMT1A,
SCARB1, TRMT44, NCOA3, KRTAP13-3, MYOD1, PARP10, KRTAP4-3, ALDH1A1, SELENBP1, RTL8C, CMTM2, OR6B3, OR10A2, TMEM270, TOMM20L, EPS8L3, OR7G1, OR10H2, SNX20, OXCT2, OR51V1, ACP4, OR2AJ1, CDH17, QRFPR,
OR4E1, AIFM2, CCL21, CERS1, CHIA, SGK3, DEAF1, ATP6V0B, IRX4, FAM177A1, TPSB2, CCL23, IFIT1B, MSGN1, KCTD21, SMCO2, CEP295NL, GSDMC, VPS72, ERLIN2, SPATA2L, PLA2G6, GPR155, VSIR, CDC34,
SLC35B2, MMP1, NANOS3, MIDN, ABCG5, NDUFAB1, GIMAP8, STYX, BCAN, REG1A, PRKD2, TBXA2R, UCHL3, SLC38A3, PPY, SLC12A3, LAMTOR5, CABP2, DMBT1, PRDX5, GNGT2, FAM151A, SLC27A5, KRT5, OR8H3,
ANG, KRT33A, TOP1MT, TLE6, KCTD7, HMG20B, ZNF8, OR10A3, ATP2B4, UPK3B, S1PR4, TUBGCP6, DPEP2NB, SLC25A2, IFNL2, MINDY4, PACS1, MRPS34, PTCRA, CCNT1, SPMIP11, HNF1A, HSD3B1, TRIM43B, PRICKLE1,
PM20D1, DNAJB5, KRTAP5-11, ENTPD2, VN1R4, UGT1A7, TMEM80, ASGR1, CAPRIN1, PLA2G2E, SERPINB1, ERC2, TRIM15, POC1A, PSMB11, CCL27, SOAT1, CEND1, HLA-DMB, TMEM92, PPP2CA, PDCD1, CITED2, DPEP3, DYNC2I2,
ENDOU, PXMP2, TMEM259, CACNA2D4, CST3, LHFPL3, SNRPA1, TRIM16, TNFRSF1A, CNTFR, AK1, CYP4F3, GCHFR, TMEM8B, FAM221B, PLD3, GNB1, RNF7, RFC2, HELZ2, CLEC12B, OR14C36, OR7A17, ADAM20, CELA3A,
OR5K4, OR52N2, SLC5A11, CAMK2A, REG1B, TAS2R14, GNRH1, PKN1, DUSP10, RSPH10B, KIAA1958, AQP7, DHRS7, HSP90B1, COXFA4, NPEPL1, KIFC1, TAAR9, SUPT20HL2, GSTM1, UQCC5, CLN5, WDR54, HSP90AA1, GAL3ST3,
OPN4, SPMIP8, SNW1, SFXN4, CCDC42, TLCD5, PDCL, FAXDC2, MMACHC, FAM181A, SEC14L2, CSF2RB, IL11RA, CATSPER4, FOXH1, ZNF697, SLC6A1, SRRM3, RRP1B, ALPP, LMBR1, SPECC1, CLSTN1, L3MBTL2, ODAD2,
UBE2Q2, ARHGAP22, TSKS, TMEM39A, SFT2D1, CYP4F2, RCAN1, CYP2A7, MFGE8, PLCG1, KBTBD4, OR10G2, NDUFS3, CLEC4C, MYEF2, LDHD, TEX13B, RAB27A, TAC4, COQ10A, MLXIPL, DSC3, OR4F17, OR11H7, GFY,
EDN2, PDHX, AK8, MOGAT2, CD207, SPINK9, FITM1, AGO1, SLC34A1, UCMA, PRSS53, CALML5, ING1, SLC48A1, IL1R1, HYAL3, SYCP2, PABPC1L2B, SRP54, SAXO1, LTF, PDE11A, ADM, COMTD1, OR3A1,
LCE5A, EMB, HSPB9, ATP1A4, TACR1, MRPS5, PTF1A, ZNF2, ARHGAP19, CEL, AHCY, TMEM131, ENO1, VWF, NID2, TTLL8, MKX, MYO7A, XRCC5, SUN1, TMEM98, ATP1A3, SUSD6, MX1, CCDC91,
BCL2A1, PRSS55, CHRM5, TIRAP, INSYN1, CCL17, C1R, XAF1, CD79B, GOT2, CD200R1, LRRC32, TRIM21, GAPDH, OGDHL, KBTBD11, VASH1, ARHGAP45, TPCN2, LATS2, ZIC3, OR11A1, CFAP46, CEBPE, ACKR1,
TSC2, CHD6, NTHL1, INHA, RBFOX3, MST1R, SMIM5, KRT25, SLC26A5, PDPK1, ANO1, BTBD8, RTBDN, CC2D2B, WNT10A, MMP12, TMEM217, ATP5MC3, OCEL1, TPCN1, PRR23B, DRC10, PRNP, FZR1, COL14A1,
LCN2, C1QTNF5, SEZ6L2, GUCA2A, TLX2, SMARCA4, LHCGR, SLC25A39, TSFM, OR1A2, CFAP141, LDLR, FNDC5, TTF2, CBR1, RNASE1, POLRMT, PLIN4, IZUMO2, AIFM1, FOXI2, PHF14, ITGA3, CDRT4, SIRAL2,
NDUFA5, SLC4A9, GLYCTK, NR0B1, BARD1, GMNN, OR5D18, CYP2J2, OR4C45, CDA, DPP3, VMO1, PRR33, KDF1, CLEC4F, CIDEA, KCNH8, TRMT61A, SRSF4, PHF11, SLC61A1, SPATA17, EFCC1, LHX4, COL18A1,
BIN1, CAV3, PITPNA, OR4D10, ETF1, RNF138, ACTBL2, SCO2, DNMT3L, CFC1B, LRRC3C, TRMU, GNB3, TBL2, XYLB, MAP2K7, NTSR1, ALDH8A1, SLC43A2, KPTN, ERH, XTBD1, ACOT12, PDIA3, NFE2L2,
TELO2, CATSPER2, HSP90AB1, NHLRC1, TBX4, CLSTN3, SEMA4A, KRT17, TMEM268, SLC6A6, CRYBB3, KCNJ1, CARD14, OTP, USP35, OR2AK2, FXYD2, ZNF169, TNNI3, NPPC, GASK1B, CHCHD6, CABLES2, JAGN1, ZFPM1,
OR5V1, SIRPB1, DYNLRB1, SERPINB5, CRKL, MAP6, BTNL2, PIN4, DIDO1, TCEAL6, FAM236B, GREP1, SDR42E2, DYNLT1, OSBP2, ATAT1, TIMP4, IRF2BP1, ZSCAN21, SUSD2, RNASEH1, MKLN1, MELTF, TEX47, TRAPPC6A,
HDGF, RNASE13, CARD11, KIF18A, METTL15, PFKFB4, BLOC1S3, ZBTB32, ZNF780A, GPR31, PGPEP1, IL13RA1, MTG1, ANKK1, SELPLG, KRT80, NNT, COG6, LRRC27, CDADC1, TAGAP, STK32C, CLDN1, UBL4B, MYO15B,
OR5W2, ERICH5, TRIM27, PARP1, LAG3, LCN12, CLDN9, CAPN8, PLA2G12A, KDSR, GRK1, TMEM82, FSD1, DEGS1, NAPSA, MCF2L, IL3, SMIM46, TBC1D9B, COX20, HSBP1, BCL2L11, MYADM, LY6G5C, PRKCG,
ERRFI1, VSIG2, USP7, PLG, CBARP, GPT, FBXW9, DPF2, CLDN4, AARS1, RMC1, LGALS12, SLC24A3, FAM114A1, DHTKD1, GLS2, TSHR, C6orf89, PKDREJ, TANK, FSCN2, CD79A, TACR3, MIGA2, LEPROT,
TARS2, KEL, MSANTD1, KIF19, GK, TCAIM, RUVBL2, HTR5A, RHBDL2, AMOT, PYM1, CDCA4, KISS1, SLC7A8, DNAJA4, CES1, AGXT, PRPF38A, BAG3, HBZ, SPATA31G1, KLK9, PKIB, GPR119, HMGXB3,
UBIAD1, ATP5F1E, BBS4, CCDC120, BLNK, DEFB132, VTCN1, SPACA3, ANKRD13D, ELP4, TRPM4, PRXL2B, STRA8, ARX, HSPE1, DGKK, SCN5A, AIG1, HSD17B4, SLC6A11, ADCY7, MFAP2, ANO8, MCRIP2, ATP5PO,
UBQLN3, SMIM22, ZNF385A, APOL6, RTEL1, PRDM11, TNIP1, HPDL, ACR, OSBPL5, HERC1, SLAIN2, TMEM74B, KCNJ14, FGF4, SLC2A12, NDUFA2, TCF7L2, MS4A13, COL9A2, MAPKAPK3, ZFR2, WFDC1, NSUN6, OR4C12,
WDR55, ECHDC3, UNC13D, MAGEB16, CUL4B, SAP18, ST8SIA3, SEMA3G, C1QC, SVOPL, SRSF11, KLK10, RNF122, LRRC40, ZNF648, ITIH5, GPR25, KCNJ4, OR10K1, LTV1, RAB6B, RGS7, FAHD1, SIAH1, LIN7B,
SARM1, CYP1A1, FUNDC1, BTBD16, UBE2Z, HEXIM2, RCSD1, TREX1, GAPDHS, RAMAC, DDO, OR1N1, BLVRA, MDN1, WFDC11, RRN3, SMIM35, CIMAP1A, VWA3B, ANKLE1, CRB3, SLC12A1, OR4D5, TAAR8, CDH19,
GRIK5, FAM187A, TMEM72, SACK1C, GGT5, ARHGAP12, SPG21, ENTPD8, ARL2BP, CD177, ANKRD37, GLRX, AARS2, BOLA1, KANSL3, CA6, DUSP15, CD209, N4BP3, FAM167A, SULT4A1, BAZ2A, SEMA3B, GSDMD, PPP1R26,
ATP7A, WWP2, FCRLA, SLC6A16, PTPRCAP, ADGRA2, DHX8, PLA2G4D, EXOSC6, UQCR10, NPR2, ITIH3, TINCR, LRRC14B, OR4C3, PPARA, KLHL34, DNAJC8, MPRIP, FPGS, PLB1, CLDN18, OTOF, NOM1, POFUT3,
ABHD17C, BPIFA1, ADRA1D, SLC5A4, GOLGA1, GRHPR, RCE1, RABGGTA, TM7SF2, ACBD3, SLC27A6, DCST2, OR10Q1, ADAMTS2, CISD3, DDX18, ABHD14B, NCDN, PNMA8B, H2AC21, SEPTIN12, DDX59-AS1, CFP, ZNF496, INPP1,
PINX1, NEDD9, FAM193B, RAD51D, VIL1, RASGEF1C, FGF16, MSLN, CPT2, KCNK12, TMEM210, ERAP1, CORIN, MS4A6A, BMP3, NUDT18, NISCH, ABHD14A, CLEC11A, ATG9B, EGFL8, TNFRSF13B, FAM178B, SLC11A2, ADPRH,
SLC2A7, HTRA3, GPR39, CARMIL2, FAAP100, G6PC1, TOGARAM2, CAMKK2, KRT35, CPXM2, LZIC, LENEP, FBXO45, MRPL43, HYOU1, WDR25, WDR20, RASSF3, NMNAT1, SPSB4, CSDE1, CENPB, MRPL30, HAL, GIPR,
TWNK, TENT2, CATSPERT, MPHOSPH9, GLT8D2, N4BP2L1, OR56A3, CCM2, RORA, TMEM171, RIMBP2, CAPN15, OR8D1, ZNF574, SEMA4F, MTRFR, EIF4E1B, LYPD3, DIAPH1, ETNPPL, LOXL1, RAC2, CLEC14A, TUFT1, SHF,
AURKAIP1, PKN2, GUCY2D, MED18, VWA5B1, USP20, NDRG4, IRF5, DEPTOR, C1QTNF1, PSME3, FOXN4, VPS16, NAXE, SEPTIN3, TTC22, KLC3, CD160, PEMT, TMEM25, TFPI2, SLC1A7, HPN, ECM1, MADCAM1,
ZNF260, ZFAND3, ADH7, TNFRSF9, HEBP1, NGRN, CYCS, FAM234B, KIF3C, COX6A2, DDI2, PCYT2, NPAS1, DEFB125, MAGOHB, PLSCR4, FABP3, AADACL3, SPAM1, NHLRC4, SRXN1, UFD1, YJU2, NAXD, SMIM44,
SEC14L5, HOXB5, ISOC2, ZNF775, DENND3, SERPINA9, PRSS56, OR14A2, LNX1, OR52H1, LTBP3, RPL15, HEBP2, ALKBH6, CLEC6A, BRIP1, SLC25A38, KLC4, KCNV1, SHISA4, SSR4, LCT, SEMG2, LRRC46, B4GALT2,
TNFRSF10D, DNAJB2, HMMR, SLC25A23, IDH3G, S100A9, GPR26, FABP4, SIGLEC9, ZNF48, IL17RE, SLC6A8, ZDHHC12, PCDHA6, BBS9, MRPL37, SOCS4, DDTL, HEYL, MCRIP1, OGFR, TEX11, ENOX2, ELOF1, PLBD1,
HDAC3, CST8, NPPA, ZNHIT3, GLTPD2, NMRK2, CSTB, PSMF1, GABPA, TPM2, PGAP1, ASB15, FMNL3, RELL2, TMEM144, ZNF438, C5, ABCC12, YPEL3, KIAA0040, ATP5PF, LIF, MCL1, PRPH2, LRRC4,
PLBD2, RHOD, KIF24, FOLR2, NUDT2, MICALL2, PRRG3, DOK3, RACK1, DYNLT4, SPAG11A, ERP27, HIGD1C, ZNF878, MOGAT1, SLC36A2, RIPK2, GLDN, SLC38A8, F2RL3, CDHR4, RGS11, MRGPRE, MBOAT4, COL28A1,
HS3ST6, KRT14, ONECUT3, SAYSD1, KHK, CLASP1, CANT1, FMN2, PAX6, CNTNAP4, NOTO, RAB44, MAGEB2, LAMA1, TCERG1L, VGLL2, ETFDH, CIBAR2, H2AC19, CIMAP1B, LPAR1, XRCC3, KLHDC2, NOTCH1, MOG,
CKMT2, DEXI, FANCC, IGSF9, HSD17B2, KLF3, NAALADL1, GATAD2A, HDAC4, AKAP11, FAM199X, SDC1, SLC10A2, ASS1, ZSCAN25, EIF4G1, MOAP1, RPLP1, FASTKD4, PDZD8, RPAP3, CCNJL, UPRT, HECA, RGS9BP,
ZNF280C, PTP4A1, ZNF570, HBQ1, TCF23, ASIC3, NSD3, KICS2, LYSET, H2AC4, PRSS38, NEIL2, UBC, SLC28A1, NDUFAF3, CIB4, BTBD19, CNFN, PPP1R9B, DOK7, STX16, RNF227, SMIM33, LRRC25, FANCA,
MRPL16, SEC14L4, TRIM56, MTIF3, MTHFD2, ANXA5, GPRASP2, CENPI, MRO, GTPBP2, UBXN1, GABARAPL1, LAMTOR1, BEX4, ANTXRL, HPX, NUDT16, SNN, TBCA, C5AR2, POLR1B, SHB, DEFB121, CORO1A, SPOCK2,
PDE6D, ABCC2, ISM2, DMTF1, AMBP, DVL1, GJD4, CYB5B, ADIG, HADH, ADORA2B, KDM4C, SERPING1, KRT82, H1-8, LTN1, CTSB, NFKBID, MTPN, SFRP2, DSN1, KPNA1, LIMS2, ZNF791, CD300C,
PRPS1L1, MUC3B, ASB5, SF3B2, ZAR1, ATP5MGL, CFAP276, NCAPG, PTPN1, DDX19A, CEP128, IL1A, HAMP, APOF, ARRDC1, SRSF6, PMIS2, PRKAR2A, PCSK4, PRSS33, FSHR, SNCG, SBK1, GTPBP6, LYZL6,
ZBTB48, CCNB2, L3HYPDH, KIRREL3, ENPP2, TMEM239, TMPRSS4, PLPBP, NAA80, CHCHD5, RNF126, ARPC5L, KLHL40, PRKCSH, WFIKKN2, TTYH2, KRT16, PMEPA1, FUNDC2, TMX4, NAT14, MSH4, DNAJB9, NABP2, NPB,
RASIP1, ARHGEF26, RNF32, MPP3, SCAP, LGI4, PNKD, RPL38, ADAMTSL5, SIGLEC1, IL17RA, GPIHBP1, PDLIM4, BMF, OR6C76, SCYL1, PINLYP, TOX4, ATP4A, DAGLA, CHST13, SYNPO, CTC1, KLF1, ARL10,
NXF1, RAB7A, ABCC1, AAMP, ARHGEF1, POLA1, SLC5A6, CDSN, RBM45, RHCE, PTH1R, MIURF, FADD, SLC27A3, ETV3, STOML1, PJA1, HPCAL1, PIKFYVE, RBMY1D, DSG1, CDR2L, SLC22A13, SLC25A15, CCDC71,
PSMG3, TADA1, GLRX5, TOMM22, SEC13, IQCN, ITGAE, TTC28, RPL18A, KRT34, REC8, MORC1, HSPB1, TAF9, EXOSC5, TFIP11, PCYT1A, MYBPH, MYL2, COPZ2, TAF1D, SAMM50, PI16, GOT1L1, ZNF747,
BBC3, MAGEB5, MRPL34, BCKDHA, ITPR2, SFTPA2, H2AX, GHDC, NLRP10, SEPSECS, DUSP11, SLC9A8, SPACA9, PLD6, COX6C, TRH, OR2D2, FAM25G, HNRNPH1, NANOS1, GUCA1B, SRGN, EPHA2, SERPINA2, ENTPD4,
MAP3K11, CPM, MGST2, TEX38, SS18L2, SNX10, TWIST2, HEPACAM2, TMEM71, RNF167, IMMP1L, ATP13A4, TBL1X, SGSM1, DHCR7, KHDC1L, KMT5B, VPS50, TESC, SLC4A1, FAM163B, CTAG1B, EIF4E3, RHBG, FUT9,
PRKAR1A, TIMM50, PTPN7, RHOU, SLC27A1, MORN3, DNALI1, USH1G, TM6SF1, GPSM3, ARAF, ADORA2A, TMEM35A, SLC67A2, PHACTR3, RETNLB, TMEM161B, TRAPPC10, OR56A4, EVC2, OR4D11, SYTL3, NDUFB5, LDHB, TSPO2,
OTUD3, ATP5MJ, MYDGF, DNPH1, KRTAP3-3, GPR68, CDHR5, NLRP9, SLC25A27, EPHB4, GNG10, RDH12, SENP2, LRRC2, LIPC, ADARB1, TEX19, SPTBN1, BAG2, RRAS2, SH3YL1, EN1, VEGFC, CHPT1, TBC1D4,
NRBF2, SYNPO2L, HYAL2, SOX14, SH3PXD2A, AWAT1, GCGR, CDPF1, TRIM6-TRIM34, AKR1B1, PRKD1, TCEA2, KCNK9, KRT7, EIF5A2, STMND1, LIMK1, SYS1, ABRA, MARVELD1, ZNF160, TTPAL, GAD1, ATP2A1, CLCN7,
EML4, DPYS, ZMAT5, RNF151, MTSS1, CEBPZOS, RPS2, TNFRSF11A, MTRES1, DEUP1, WNT2, DPH5, ERG, EMD, DNLZ, SAFB2, CUZD1, CCDC24, CCNDBP1, MRPS15, CYSLTR1, ZNRF2, CSF2RA, PLSCR1, NANP,
RNF19A, GPAM, ABCA13, LAMP1, HTR4, TGM1, GALNT2, DMWD, TP53INP1, TP53INP2, SPON2, OXCT1, AVPR2, TAL2, COPRS, TUBB4B, HES3, SLC25A3, SACK1A, FER1L5, FAM170B, NR1I2, NINL, TLR5, NAA30,
PES1, ASB6, SEMA4G, CTDSPL2, IGFLR1, CAVIN3, CLTRN, CHD9NB, SPATA31H1, SLC25A37, MRPS2, TMEM242, LYZ, PYGO1, ACSBG2, PTHLH, RWDD2B, COPS3, TEKT4, ALOXE3, WDR4, BPIFB1, TBC1D14, NLRC5, DUSP28,
FICD, B4GALT5, ACSM1, DNAJC28, ACKR2, FGF13, WFDC10A, SLC34A3, ADAMTS14, CCDC83, EVPL, GYS2, PLK1, ATP8B3, FCGRT, TRPV3, CXCL3, SLC5A10, UNC45B, APLN, TINAGL1, PRICKLE4, SEZ6, EPAS1, RAET1E,
RLBP1, MAD2L1BP, CYP2F1, GSE1, C2CD5, HSPA12B, NDUFV3, BZW1, WDR83OS, LTB4R2, ST6GALNAC2, FAM174C, KPLCE, BHLHA15, KCNA3, RBPJL, CHCHD3, SPEF2, FDFT1, FBXO41, ZNF143, TPGS1, QDPR, OTUD7A, RHPN1,
MRPL47, TMEM182, MTHFSD, ANXA6, MEST, XPO6, WDR53, PROM2, CENPT, ATAD3A, MMP21, ETFA, HSPH1, EPS8L2, EGFL7, VTN, SLC6A4, GJA4, ZDHHC14, ATP13A3, ICA1, HMCN1, PGF, NR0B2, RANGRF,
PPP1R17, ANO5, DPP7, TEKTIP1, FOXF2, CHMP6, KRIT1, UBA6, UPF1, GABRR3, KLHL42, SMYD1, FZD9, ST18, DPH6, TMEM88, IRX1, MASTL, LVRN, YME1L1, SP2, EPB41, PITPNM3, UCKL1, S100PBP,
ANKIB1, GINS1, LRRC71, STRN4, CAPN1, PLPP2, FAAP20, CYFIP2, RGS3, USP19, RHBDL3, COL6A5, ALMS1, RASGRP1, SEBOX, KCNS1, ENDOG, ZP4, ACAA2, PPCS, ROM1, CCNI, TTC34, EGLN3, CEP41,
NKD1, SH3GL2, FAM110A, PDZK1, EML3, PLCH1, EHD4, ZBTB5, PDE6A, RBBP4, PTP4A3, MTMR10, PNPLA1, GATA5, ACSL1, UNC5CL, NFASC, WARS1, PLPP1, SERPINB3, ALKBH7, ACRV1, EXOSC9, LIMS3, SIL1,
AGBL4, AIPL1, LCN10, BUB1B, BTK, HEATR6, DNAI2, IFIT3, ECI2, DESI2, CWF19L1, PANK1, IL25, RNGTT, KCTD17, EIF4EBP1, LYPD4, CTSG, RNF125, HSD17B8, CBX7, DNAJC15, APOC3, APOC1, SCD,
TBC1D17, PTAR1, MORC2, MRPL40, CYP19A1, CBFA2T2, DMRTC2, SHBG, PPP1R12B, CDC14A, GPR179, SGIP1, SPINT4, SYNGR1, PLK4, SGTA, PAM16, SFMBT1, KAT8, ABCG4, SYCE2, TPST1, MVP, OVGP1, SLC25A13,
PARK7, CRACR2B, TMEM119, HRNR, AFG1L, SAXO5, COX5B, CDIP1, FCHSD1, FGG, MYCBP2, RNASE10, CMC4, EBF4, LMNB1, TOPAZ1, TIGAR, PIAS2, AMPD3, GAD2, CSNK2A2, B3GALNT2, OSBPL2, CPNE2, EGFR,
PIGQ, PDILT, CPNE9, SYNJ2, DDX19B, TRIT1, SLPI, RPF2, UNC93A, IRAG1, LCE7A, KRT39, OPTC, NKIRAS1, RNF207, MRPL10, ZCCHC12, OAZ2, MRPS18B, AMOTL1, CXCR2, IL22, PLAA, RAB40B, FNDC4,
AURKC, STK11IP, ACE, ZMYND15, ZKSCAN5, TIMM10B, PSMA7, TMPRSS13, UPF3A, KCNK18, LETM1, R3HDM4, EXOC4, SH3GL3, TAS2R16, NUDCD2, ZNF345, SREBF1, TMEM63A, SMAP1, GPR162, DNMT3A, MOSPD3, TMEM91, IFIT2,
TMEM237, OR2AT4, CENPA, SLC9A2, ZYX, ABHD10, ARFIP2, COX8A, DPP9, ZUP1, CAVIN4, RIPOR3, FBXL19, DDIT3, PTPMT1, PPP1R13L, MMS19, RAPGEF2, TUBA1C, CLEC1B, PLCD4, NCOA4, EPOR, PCBP4, NFATC4,
COMT, SPATA45, APOC4, GTF3C1, NPFFR2, TMEM207, HDGFL1, CRYBB1, KCNMA1, GANC, TMEM161A, B2M, FYCO1, CLIC1, CNTROB, LLGL1, ACBD7, NSD1, MRPS21, SIGMAR1, OR9Q1, LALBA, IREB2, CMPK2, FAM117A,
MED12L, SLC38A11, MYOZ1, SNX17, MAP4K2, NELFA, EYA4, LCK, LYPLA1, ADH6, B3GNT6, TMEM129, S100A4, RIMBP3C, SUSD5, PFDN6, PLP2, TACC3, KIF20B, TRPV1, FAM184B, SLC20A1, NFAM1, PACS2, ATXN2,
TNNI2, CTHRC1, PLIN3, TOR4A, BNIP1, FGF23, NR3C2, LDHA, GPR4, KLHL35, PIP5KL1, SSC4D, LSM14A, CDX1, PPP1R42, CLEC3B, CLIP4, CHPF2, AMHR2, TMEM233, ZIC5, AMZ2, MAPDA, SPATA31D4, MYT1,
PRR3, SBSN, SAA4, GDF3, TUBA4A, FCAMR, TMEM190, WDR64, HR, TFF1, EMG1, FMO4, TSEN2, MYH1, FKBPL, RALGAPB, RUSF1, PRELID3B, WASHC2C, GRK3, PHB1, LOC107985101, FAM246A, CHST1, SIDT2,
MPDU1, CCDC170, EFCAB13, IRAK1BP1, LSM4, NADK2, YBX2, FAM193A, TRIM58, SLC6A12, RAB22A, SPTBN5, MBOAT7, WFIKKN1, GTF3A, BNIP3L, CGN, LYZL2, GTF2H2C, PPP1R3D, ANXA3, MMP19, GDAP1L1, ZFP37, ATOX1,
SNAI1, FGF6, DNAH3, CAND1, SPHK2, S100A3, TUSC2, NUDT15, MCOLN2, SFTPB, TRPV4, LIPT1, SLC23A1, FFAR4, PPP1R1C, SPRY4, SERPINE3, DMAP1, MED28, MALL, PLEKHG5, COX4I2, KLHL30, KLHL31, NAGPA,
GRB7, UQCC1, TGFBR3L, RNPEP, RUNX3, LSP1, FAM217B, METTL8, SMTNL1, ARMC3, MTFP1, BNC1, CXCL10, PAXX, ACTMAP, SPEM2, FOXL3, BEX2, LDLRAD1, BCL2L15, DOCK9, ZC3H12A, SAMD7, DCDC2C, CCDC27,
ALDH3B2, CUEDC1, RHBDF1, CLCN2, LGR5, NUDT17, TNFAIP2, CROT, SEC23A, KNDC1, SRC, ZDHHC18, MTNR1A, EIF4A3, POLR2H, NSF, CCR1, CHEK2, SLC22A1, ARMC9, ZNF609, NIBAN1, ASDURF, GARRE1, TMEM250,
ZNG1F, DONSON, CALCOCO1, CTRB1, KCNV2, PCDHA13, TMEM134, BAIAP2L2, TBC1D15, ANKRD60, LRTM2, NMT1, TUBA8, ZNF703, PAGR1, GTF2F1, MIA3, USP32, KCTD11, DAZAP2, SMIM1, COL5A1, AGPAT1, ATP6V1C2, ZNF395,
SMARCB1, POLR1A, MAP3K8, MAP3K4, NKD2, CDK5R1, SLC10A6, UPP1, SLC22A6, EFNB2, SURF4, CDR2, TMC6, TMC8, CHD4, TMEM200C, PCGF3, CRIPT, CA12, RABGAP1L, RDH11, MTHFD1L, OR51D1, TGFB3, CORO1B,
MRPL51, RAB10, TP53RK, ARPC1B, SACK1G, TMEM26, SLC5A2, STKLD1, LAPTM5, SNRPA, ARFGAP1, IL12RB1, FOXD3, REXO4, NPHP4, ANXA13, RTKN, TMA16, PRR12, VPS54, TAS1R2, NCAPD2, PYROXD1, TAF1A, RAB34,
RPS9, CRYBG2, TMEM131L, TEDC2, STIMATE, SPACA6, ECRG4, GARIN3, MEIOSIN, DUSP13B, SPMIP1, ROCK2, CCKBR, TWSG1, HUS1B, DLL3, TMEM179B, GAB3, TMEM132A, RAP1A, OR5T2, RABGAP1, LMNA, ACAA1, ZNF654,
ZNF217, ITPKA, PKM, AGPAT5, SDSL, GALNT6, PFKFB1, ZBTB26, MAP2K5, FAM169A, ATG4A, ACTR5, TLK1, BIRC6, NR2C1, ESX1, NINJ2, SLC25A46, HES6, OR8A1, ZBTB6, CUL4A, GJA3, ZNF280D, CATSPERG,
NAAA, SH3D19, CSF2, CEP164, ADGRG5, GUCY1A1, NFILZ, CIMAP1C, CIMIP1, IL18RAP, SYTL4, NDUFB8, STK38, ILKAP, ATF6, BRMS1L, OR2W3, PMFBP1, IKBKB, A2M, ATP6V1G3, TTR, TOMT, SHANK2, PLA2G2D,
GPR146, TMEM252, GPHA2, AEN, UBA52, KIFC2, RBM22, KLK6, VHL, WFDC8, DDX60, CCL22, FHAD1, TBPL2, TBPL1, AK3, SLITRK3, CLPSL2, PIK3R6, PYGM, KCNK16, PXDN, ACADS, GALP, INTS1,
EFS, RNF139, GID4, COQ9, WDR90, ASB16, KNG1, RAB9B, NIPSNAP3A, PGBD1, RNF215, PARP9, ST14, CBLN3, CIAPIN1, POLR2M, POLR2L, PRKCB, TSPAN4, PRPSAP1, SPATS1, ADSS1, SEPTIN9, ZFTRAF1, ADRA2C,
FBF1, SIPA1, IFI30, FANCM, ACOT13, ZNF510, NT5DC2, TDP2, EBPL, DIS3, TMEM50B, HNRNPF, OR9I1, CDK11A, EMX1, HSD17B14, CERS4, ALPK3, MANSC1, ANKRD35, OR2V1, PRKAR1B, ZNF316, IFT57, GNRHR,
SARS2, ETNK1, RAB25, LY6G6F, FGFR4, ANKRD16, LYNX1, ZNF239, HECTD2, PPTC7, TCP1, CASP6, METRNL, FIGNL1, SACK1H, VTA1, PIGY, PPP2R5D, TUBA3C, COL1A1, BPHL, STK24, PM20D2, MROH5, TSPAN3,
MIOX, TMPRSS6, BATF3, PSPN, KYAT3, NIBAN3, PWWP3A, SMIM38, ANKRD40CL, KASH5, TSBP1, DNAAF6, WASL-DT, CADPS2, MYADML2, DMRT3, TH, ZNF628, IGFBP4, TMEM154, PABPN1, HACD3, GORASP1, OXT, WDR59,
HEXIM1, PDLIM7, TTC21A, WDR88, OR5P3, ISCA1, GPR160, MRPL33, ASIC2, MNMIP1, BORCS5, PGAP4, LRRC8C-DT, HAGH, SNED1, RND2, ZNF366, TRDMT1, AGO3, TXNL4B, TMEM213, CALD1, SESN1, DHX38, SERTM1,
TAS2R13, DTNA, SH3RF2, PHKG1, SLC25A42, PMF1-BGLAP, KHNYN, ASPDH, ADCYAP1R1, CEP57L1, SH3BP1, KCND1, LIN9, AK7, GIPC2, GPAT4, CATSPERQ, CRTAP, KRTAP11-1, LRRC24, ANAPC5, RPRML, PRUNE2, ZNF598, GPRIN2,
SCGB1D1, LIMCH1, CNTLN, SSR2, KXD1, NPTN, TNP1, RIMS3, BTNL9, BSCL2, DYDC2, RNF112, CUEDC2, CYP8B1, FNDC1, EDNRA, MRPS26, UGT3A2, SCGB1A1, APRT, CLCNKA, EIF3J, DBNDD2, PNLDC1, DNAAF3,
ACY3, TTC4, CDK12, S100A2, GTPBP3, OCSTAMP, GIMAP5, MED15, KMT2B, SLC15A1, PAX8, GSX2, STRIP2, CRB2, CST9L, USP24, INHBA, PLEKHG4, COL4A6, GGCT, AKAP4, CES3, FAM3B, OAS2, PTPRU,
CLDN5, IRF6, SNX27, UNG, TRIM60, SLC25A18, TNFRSF1B, IDO2, CDK5, GZMM, LMF1, IFRD2, SLAMF8, C1QTNF2, SLC12A7, SAMD13, PCDHGC5, LY6D, ZMYM2, STX18, RD3, MYH6, GRAMD4, USP4, STAT1,
SLC7A14, BPNT2, TRMO, MICOS13, TRAPPC14, RMP64, CAMKK1, CDC42EP3, KRT32, MARK4, EIF4EBP3, NR5A1, KBTBD2, ITGB8, GADD45A, CEP192, CKS2, ERCC2, CD52, DNMT1, PHGDH, CRYBB2, CLDN25, FAM50A, HDAC10,
KCNK4, KRT4, AXL, GOLT1A, ACTR1B, PCIF1, ABHD5, EPX, ANXA8L1, CIAO1, PIF1, GLMN, BOD1L1, NRG4, MED8, METTL16, DYRK4, FGF8, CYBRD1, LDHC, FAM216A, LRRC63, PKN3, MTA2, DIMT1,
PARM1, GFI1, MAN1B1, PALD1, MAP7D2, CXXC5, IDH2, PDE6H, CYB5R1, ABCC6, MICAL2, NKX2-3, CCDC13, FOSL1, GLIPR1L1, GLI2, CS, ABHD15, NOXA1, OR13H1, CNNM1, CAPN5, MDC1, PHF24, ATP5F1D

Link: https://ncbi.nlm.nih.gov/gene/22259
